Organism: Homo sapiens
Source: Harmonizome dataset CTD Gene-Chemical Interactions
Set type: chemical
Association: gene-chemical associations by manual literature curation
Measurement: association by literature curation

Genes (10):
- NR1I2 (nuclear receptor subfamily 1 group I member 2)
- ALDH1A1 (aldehyde dehydrogenase 1 family member A1)
- RXRA (retinoid X receptor alpha)
- AKR1C1 (aldo-keto reductase family 1 member C1)
- ADH1B (alcohol dehydrogenase 1B (class I), beta polypeptide)
- AKR1C3 (aldo-keto reductase family 1 member C3)
- CYP3A4 (cytochrome P450 family 3 subfamily A member 4)
- NR1I3 (nuclear receptor subfamily 1 group I member 3)
- AKR1C4 (aldo-keto reductase family 1 member C4)
- AKR1B10 (aldo-keto reductase family 1 member B10)

Gene set: 9-cis-retinal
A retinal in which the double bond at position 9 has cis configuration, whilst the remaining acyclic double bonds have trans configuration. (Chemical Entities of Biological Interest Ontology, CHEBI_78273)
Link: http://ctdbase.org/detail.go?type=chem&acc=C031390
